# Pregabalin

Organism: Homo sapiens
Source: DSigDB
Evidence: text mining of abstracts

Genes named with it (12):
- ACHE (acetylcholinesterase (Yt blood group)): PMID 23275767, 20639738, 23845078, 22771264, 20490990, 22608074
- ARSA (arylsulfatase A): PMID 22529420, 20581215, 24968500, 23524696, 22459341, 23372881
- AWAT2 (acyl-CoA wax alcohol acyltransferase 2): PMID 20303665, 20429825, 24698515, 20495590, 21786524
- BID (BH3 interacting domain death agonist): PMID 20886571, 22424859, 20194915, 21882056, 24314785
- CYREN (cell cycle regulator of NHEJ): PMID 24728890, 22907861, 23032125, 20495590, 24400034, 22333643
- DDR2 (discoidin domain receptor tyrosine kinase 2): PMID 22540422, 21460732, 23671484, 21211105, 22059936, 21430645
- INS (insulin): PMID 23115467, 23280817, 20852754, 21225019, 20664824
- MPO (myeloperoxidase): PMID 21404093, 21426568, 22706151, 21756962, 21153448
- RLS1 (Restless legs syndrome, susceptibility to): PMID 24899755, 22937989, 23771546, 23859128, 22851801
- SLC25A20 (solute carrier family 25 member 20): PMID 22784017, 22949532, 24849194, 24396337, 23785408, 24818487
- SLC6A3 (solute carrier family 6 member 3): PMID 23663378, 21466451, 24495399, 21718695, 21428811, 21428811
- TXN (thioredoxin): PMID 20371433, 21441625, 20117917, 20692123, 21944895
